Organism: Drosophila melanogaster
Source: FlyEnrichr
Each entry lists genes linked to the term through PubMed papers that mention both.

TM9SF4, TM9SF2, Itgbn, Toll-7, drpr, PGRP-LC, Tl, mTor (phagocytosis, recognition (GO:0006910))
Ykt6, ref(2)P, Atg1, Atg17, Ns1, mts (phagolysosome assembly (GO:0001845))
Rab14, Acn, Rab2, CHMP2B, Syx13, Klp98A, mTor (phagosome maturation (GO:0090382))
Pcyt1, Taz, Pcyt2, CG10298, CG17919, ATP8B, CG7054, Pebp1 (phosphatidylethanolamine biosynthetic process (GO:0006646))
Pcyt1, Taz, Pcyt2, CG10298, CG17919, ATP8B, CG7054, Pebp1 (phosphatidylethanolamine metabolic process (GO:0046337))
Pcyt1, ATPsynF, Pcyt2, orb2, Lsd-1, Taz (phosphatidylglycerol biosynthetic process (GO:0006655))
mtm, Rbsn-5, fab1, Ide, Lkb1, Pi3K92E (phosphatidylinositol-3-phosphate biosynthetic process (GO:0036092))
rdgB, Pld, DAT, SREBP, mTor, 192347 (phospholipid homeostasis (GO:0055091))
192347, Cdk9, Fcp1, brm, mod(mdg4), Pp1-87B, Ssu72, Polr2A (phosphorylation of RNA polymerase II C-terminal domain (GO:0070816))
192347, sdk, dpp, Itpr, cry, Actbeta (photoreceptor cell development (GO:0042461))
192347, N, sws, Pph13, numb, insc, Ube3a, gl (phototaxis (GO:0042331))
192347, dpp, wg, fra, shg, yki, Mmp1, Itpr (phototransduction (GO:0007602))
Desat1, Ubr3, eya, wg, rk, Mmp2, OSCP1, Egfr (pigment cell development (GO:0070285))
Desat1, 192347, rk, Srrm1, gl (pigment metabolic process (GO:0042440))
par-1, sgg, 34884, Lasp, mira, slmb, 45949, osk (pole plasm mRNA localization (GO:0019094))
par-1, sgg, 34884, Lasp, mira, slmb, 45949, osk (pole plasm oskar mRNA localization (GO:0045451))
Ipk2, IP3K1, Ipk1, Aps, Mesh1 (polyphosphate catabolic process (GO:0006798))
p115, Trf2, Su(var)205, Cdk1, pzg, e(r) (positive regulation of DNA replication (GO:0045740))
Ets21C, kay, ftz-f1, gig, Tctp, Tsc1, bsk, Rheb (positive regulation of GTPase activity (GO:0043547))
ptc, Sxl, Stat92E, hh, Doa, eIF4E1 (positive regulation of RNA splicing (GO:0033120))
192347, Buffy, gbb, Pi3K92E, CycG, mTor (positive regulation of TOR signaling (GO:0032008))
192347, senju, GNBP3, PGRP-LC, nec, Fur1, Spn42Dd, Tl (positive regulation of Toll signaling pathway (GO:0045752))
dsh, CkIalpha, nmo, fz, Abl, gish, wg (positive regulation of Wnt signaling pathway (GO:0030177))
192347, Buffy, Pi3K92E, dom, mTor (positive regulation of autophagy (GO:0010508))
sav, p115, Cdk1, dac, hpo, wts, ttk (positive regulation of cell cycle process (GO:0090068))
Kdm4A, Jra, en, JIL-1, pzg, Su(var)205 (positive regulation of chromatin silencing (GO:0031937))
per, ap, Or47b, NPF, cry, Pdp1, Atpalpha, tim (positive regulation of circadian rhythm (GO:0042753))
ush, heix, Mlf, srp, lz (positive regulation of crystal cell differentiation (GO:0042691))
N, dx, heix, Hr38, ap, shrb, fz, eIF4E1 (positive regulation of cytoplasmic translation (GO:2000767))
192347, senju, nub, Myd88, Tl, Fur1 (positive regulation of defense response to bacterium (GO:1900426))
192347, LIMK1, hiw, Eb1, shot, 3772492, wnd (positive regulation of dendrite development (GO:1900006))
Ddc, 3772293, TBPH, ftz-f1, Edg84A, EcR (positive regulation of ecdysteroid biosynthetic process (GO:0045998))
Rme-8, dap, Skp2, H, Rpt2 (positive regulation of endopeptidase activity (GO:0010950))
N, B-H2, B-H1, aop, Egfr, E(spl)m8-HLH, spen, sens (positive regulation of epidermal growth factor receptor signaling pathway (GO:0045742))
p115, Cdk1, mol, eve, Fur1, CrebA (positive regulation of gene expression (GO:0010628))
kon, Pc, trx, ey, spen, sens, gcm (positive regulation of glial cell differentiation (GO:0045687))
sav, Myc, hpo, yki, wts (positive regulation of hippo signaling (GO:0035332))
Buffy, gbb, CycG, mGluR, mTor (positive regulation of lipid metabolic process (GO:0045834))
192347, Him, Mef2, 3772492, bnl, hh (positive regulation of locomotion (GO:0040017))
192347, Buffy, Pi3K92E, dom, mTor (positive regulation of macroautophagy (GO:0016239))

Collection: GO Biological Process GeneRIF
